# PMC9763427-41598 2022 24790 MOESM4 ESM.xlsx-Up cAMP And Down Antigest-Unnamed 2

Organism: Homo sapiens
Source: Enrichr library Rummagene signatures
Set type: gene sets mined from supplementary tables of open-access papers
Resource: https://rummagene.com/

Labelled up (140):
NMT1, THRB, TM9SF4, TRAP1, GORAB, SNRPD2, CKAP4, RPL19, DHTKD1, NCAPD3, EIF3D, EIF2AK3, MRPL20, DYNC2H1, ENTPD7, SHMT2, IP6K1, ATP5PB, HOXD8, RPL35A, NGRN, PTPRF, SF3B5, MEA1, ALDH1L2,
SNRPGP15, COPS6, PSMB6, ATF5, IFT122, GCAT, FABP3, LONP1, CPNE8, RACK1, RPL8, ALKBH5, AAMDC, DDX3X, RPS17, TYSND1, KARS1, APRT, RPSA, PCK2, UAP1, RPSA2, RLIM, EID1, TMED9,
SART3, SLC16A1, TP53BP1, HSPA5, ANAPC16, CHD3, GABARAP, TMF1, SDHB, CANX, TVP23C, LMAN2, ORMDL3, GFPT1, GRPEL1, EIF5B, RAB3GAP1, HSPA1L, TRAPPC1, NACA, RBMX, ASNS, SPTY2D1, SWI5, SUV39H1,
ARCN1, SLC25A35, PGM1, VDAC2, TVP23C-CDRT4, RPL7A, SSR3, HMGN1, NDUFA13, TARDBP, BCLAF1, ATP5PF, TOMM6, TXNDC11, BNIP3, CHID1, ZNF516, EFTUD2, USP8, ZNF536, POFUT2, RPS3, RND1, GOLGA5, TMEM190,
CHMP2A, DHRS1, PA2G4, CLSTN1, TRMT112, SNRPG, PTMA, EIF2D, ABCF3, SLC29A3, PRELID1, SNRPE, RPS12, TOP1, RPL9, HAGH, GOLM2, SAFB2, HAND2, IFNLR1, UBA52, EIF3G, SLC38A5, TRPS1, SARNP,
TVP23B, CCDC34, GANAB, ENGASE, EXOSC2, HNRNPA3, ENSA, SEC13, PRMT1, RPS27A, PSAT1, ALDH7A1, TP53I13, EEF2, HYOU1

Study: PMC9763427
